Organism: Mus musculus
Source: Alliance of Genome Resources disease annotations
Evidence codes: IEA electronic annotation

Associated genes (1):
- Opn1mw: implicated via orthology, IEA based on OPN1MW (Hsa)

Disease: red-green color blindness
Identifier: DOID:13909
Synonyms: CBD; DCB; deutan colorblindness; deutan defect; DEUTERANOMALY; deuteranopia
Parent terms: is a color blindness
